microRNA set: Slc9a5
Species: Mus musculus
Database: miEAA, miRTarBase mature

microRNAs (1):
mmu-miR-15a-5p
